Organism: Homo sapiens
Source: DisGeNET, all sources
Class: Congenital Abnormality

Score 0.3 or more (73):
TRAIP, CEP63, DYRK1A, FOXG1, CASK, WDR62, SLC2A1, LIG4, PNKP, PQBP1, MFSD2A, SLC9A6, EIF2S3, KIF2A, ERCC6, ORC1, KIF14, DONSON, UFM1, CPAP, GPT2, BUB1B, CENPF, NSD2, NUP214,
DNM1L, PLK4, KIFBP, PUS7, MIR17HG, DYNC1I2, IARS1, KIF5C, TCF4, TRRAP, ZNHIT3, FARSB, STAG2, NCAPH, SIN3A, UFC1, ZC4H2, TSEN34, MCPH1, PUS3, ASPM, TSEN54, CDK5RAP2, TUBB, CIT,
TUBG1, COPB2, STAMBP, METTL5, PCDH12, AGMO, ATP1A2, CARS1, DYNC1H1, DNMT3A, GOT2, LSS, TBCD, H4C3, SLC5A6, ZNF292, BRD4, PISD, TMX2, CCDC88A, ZMIZ1, TSEN2, NTNG2

Score 0.1 to 0.3 (805):
KIF20B, MECP2, NDE1, KIF11, NBN, STIL, TRAPPC9, ATR, IGF1R, TP53, EFTUD2, ZBTB18, NHEJ1, WDR73, TRMT10A, DIAPH1, HNRNPU, IGF1, MYCN, QARS1, KATNB1, TUBB4A, RTTN, PYCR2, POMT2,
KNL1, SLC25A19, VPS13B, BRAT1, CDC6, CTNNB1, ORC4, PAH, PCNT, RBBP8, RPL10, SHH, TUBA1A, KAT6A, TRIP13, ZEB2, POMT1, PUF60, ANKLE2, AUTS2, PHGDH, TUBGCP4, WWOX, NSUN2, COG6,
PRUNE1, ZNF335, NSD1, ASXL3, PPP1R15B, AFG2A, TUBB2B, RNU4ATAC, AARS1, ACTB, ATRX, BRCA1, CLTC, COX7B, CREBBP, DDX11, DHCR7, DPP6, BPTF, FKTN, GATA4, L1CAM, NDP, NEUROD2, PAX6,
PEX6, POLE, POLG, MAPK1, PTCH1, ALDH18A1, RAC1, RAD51, RPS23, SCN2A, SOX11, CDKL5, TAF13, TBCE, TOP3A, ZIC2, AIMP2, NAA10, LAGE3, ARID1A, SMC3, SNAP29, SEC24C, DEAF1, MTHFS,
AP4B1, WDR4, TLK2, WDFY3, C2CD3, GPKOW, DLL1, TPRKB, BCL11A, PRMT7, DYM, NCAPG2, LINS1, TRAPPC14, POMGNT1, OSGEP, NUP133, TBC1D23, MBD5, FMN2, VARS2, KCNT1, EPG5, UBA5, FBXO11,
MED25, DDX59, LINGO1, TUBGCP6, UBE3B, TP53RK, SASS6, ERCC6L2, ACADSB, ACTG1, ACTG2, ADAR, ADD3, ADSL, AGA, AGT, AGTR1, AHCY, AHSG, ALDH3A2, ANK1, ARCN1, ARSL, ARVCF, RERE,
ATP5F1A, ATP6V1A, ATP7A, KIF1A, AUH, BCR, BDNF, BLM, BMP4, BRCA2, BUB1, CACNA1A, CACNA1B, SLC25A20, ENTPD1, CDH11, CDK5, CDK6, CENPE, CHKB, CHN1, CHRNA7, CHRNG, CHUK, ERCC8,
CLCN4, COL4A1, COMT, COX15, CPT2, CRKL, CSNK2A1, CTBP1, CTNND2, CTSD, CYB5A, DAG1, ACE, DDB2, DDX3X, DGUOK, DHCR24, CYB5R3, DKC1, DLAT, DLD, DNM1, DNA2, DPAGT1, DPYD,
PHC1, EEF1A2, EFNB1, EGF, ELN, EP300, ERCC1, ERCC2, ERCC3, ERCC4, ERCC5, EXT1, EXT2, FANCA, FANCC, FANCD2, FANCE, FANCB, FANCF, FANCG, FBN1, FGF8, FGF12, FGFR1, FGFR3,
FH, FLII, FSHR, NR5A1, FUT8, KDSR, GABRB2, GABRD, GABRG2, GAD1, GAS1, GBA1, GJA1, GJA5, GJA8, GJB3, GLI2, GNAO1, GP1BB, GRIA4, GRIK2, GRIN2D, GTF2E2, GTF2I, BRF1,
HBA1, HBA2, HCCS, HCFC1, HMGB3, HMGCL, HNMT, HSPG2, NDST1, SP110, RBPJ, INSR, ITGA3, ITGB6, STT3A, ITPA, KCNA1, KCNA2, KCNA4, KCNB1, KCNJ2, KCNJ6, KCNJ11, KIF5A, KIT,
LETM1, LFNG, LIMK1, LRP5, LTC4S, SMAD4, MCM4, MCM5, MEIS2, MGAT2, KMT2A, ALDH6A1, MOCS1, MOCS2, MT-CO1, MT-CO2, MT-CO3, MTHFR, MT-ND1, MT-ND2, MT-ND3, MT-ND4, MT-ND5, MT-ND6, MT-TF,
MT-TH, MT-TL1, MT-TQ, MT-TS1, MT-TS2, MT-TW, MVK, MYH3, NDUFA1, NDUFA6, NDUFB3, NDUFB9, NDUFB10, NDUFS1, NDUFS2, NDUFS3, NDUFV1, NDUFS4, NDUFS6, NDUFS8, NDUFV2, NF1, NODAL, NTRK2, SIX6,
PRDX1, PAK3, PARN, PAX3, PDGFB, PDGFRB, PDHA1, PEX1, PEX7, PEX10, PEX12, PEX13, PEX14, PIGC, PLP1, PMM2, EXOSC9, POLA1, POR, PPP3CA, PRKD1, PRKDC, MASP1, RELN, PSPH,
PTS, PEX19, PEX2, PEX5, PYCR1, QDPR, RAD21, RAD51C, RAP1A, RAP1B, RARS1, RB1, REN, DPF2, RFC2, RPS6KA3, RREB1, CLIP1, SALL1, SARS1, SBF1, MSMO1, SC5D, SCN3A, SCN8A,
SET, ST3GAL3, SIM1, SIX3, SKI, SLC1A2, SLC6A8, SLC16A2, SLC20A2, SNAI2, SMARCA2, SMARCA4, SMARCB1, SMARCC2, SMARCE1, SNRPB, SOX2, SOX4, SPR, SSR4, STXBP1, ABCC8, TAF1, TAF6, TAT,
TBX1, TBX6, CRIPTO, TERT, TFAP2A, TGIF1, NKX2-1, TRIO, TRPS1, TUFM, HIRA, UFD1, SLC35A2, KDM6A, EZR, CLIP2, WHCR, NELFA, WT1, XPA, XPC, XRCC2, XRCC4, YWHAG, PCGF2,
ZBTB16, ZNF148, RNF113A, TUSC3, PDHX, KMT2D, AAAS, HMGA2, AP3B2, DGCR6, ESS2, KDM5C, SMC1A, CDC45, GNPAT, CUL4B, OGT, OFD1, PRSS12, PEX3, CNTNAP1, KCNAB2, IKBKG, AP3B1, CDK10,
DCHS1, CRADD, PEX11B, SUCLA2, DPM1, SYNGAP1, SYNJ1, ST3GAL5, SGPL1, AP1S2, FOXH1, KYNU, AP3D1, BAZ1B, SEMA5A, PIGQ, AP4M1, ARHGEF2, BUB3, BMP15, XPR1, LARGE1, RAB11B, AIMP1, PLAA,
PEX16, CRIPT, MED23, EIF2AK3, TBX4, TECR, MPDU1, GABBR2, GTF2IRD1, ZNF592, CEP135, CEP57, SEMA3E, HDAC4, TELO2, TECPR2, FIG4, NCAPD2, MAFB, SLC12A6, DGCR2, HUWE1, RAD50, BCAP31, ALG3,
CD96, SF3B4, RXYLT1, WARS2, MICU1, TUBB3, EMG1, MAD2L2, COG5, FBLN5, RNASEH2A, SLC35A1, CTCF, FARS2, DLL3, YME1L1, RAI1, KIF1C, KDM5B, CPLX1, MAPRE2, LIAS, B4GAT1, AP4S1, MAN1B1,
USP18, TREX1, RNF13, NTNG1, CNKSR2, TRAK1, DHX30, RAB3GAP1, RAB18, CEP152, CNOT1, TNIK, IQSEC2, SPART, POGZ, DENND5A, NCAPD3, SATB2, RPGRIP1L, WASHC4, SZT2, ADNP, GRIP1, AP4E1, SLC35A3,
HAAO, SPIDR, KAT6B, ATP6V0A2, LEMD3, ORC6, FRRS1L, DSTYK, RAB3GAP2, TXN2, NIPBL, COG4, POLR1A, POC1A, NDUFAF3, SAMHD1, PARS2, MMACHC, NECAP1, TCTN3, VPS33B, TINF2, TBL2, CYFIP2, B9D1,
DCPS, OSTM1, NDUFAF4, UBE2T, ANKRD11, PSMC3IP, GMPPB, GMPPA, SLC25A24, PSAT1, GEMIN4, SLC45A1, NSDHL, CDON, GMNN, WDPCP, YARS2, NDUFAF1, TRAPPC12, IER3IP1, RLIM, CRBN, NIN, PIGP, TMEM216,
TIMMDC1, RSRC1, MBTPS2, ACTL6B, LARS1, TDP2, LARP7, OTUD6B, SUFU, RTEL1, INPP5K, TUBA8, FGFRL1, RIPK4, NANS, DGCR8, NDUFB11, GTPBP2, TRIT1, CNNM2, CC2D1A, QRICH1, BCOR, MKS1, TMEM70,
AGGF1, FANCL, RBM28, RFWD3, PNPO, CEP55, SETD5, FANCI, SLC35C1, NOP10, DHTKD1, SLC30A10, FOXRED1, RNPC3, TRMT1, CHD7, FLVCR2, NHP2, PEX26, PACS1, HHAT, NGLY1, MCTP2, VPS11, TMEM126B,
HDAC8, KLHL7, SMG9, ALG1, MRPS22, MFF, FAM20C, KIF15, CCDC47, RPGRIP1, FERRY3, NUP107, THOC2, MCOLN1, MYORG, TBC1D24, SHROOM4, ARID1B, ARHGAP31, HACE1, CC2D2A, DOCK6, FANCM, KMT2C, ALX4,
TRAPPC11, VIPAS39, PIEZO2, PRDM16, XYLT1, IFIH1, SIL1, ARV1, PORCN, PLEKHG2, ACD, NUP37, FTO, NDUFAF5, MBOAT7, FKRP, THOC6, TMEM231, RNASEH2B, EFL1, FAT4, TBL1XR1, PALB2, NARS2, SLC25A22,
FBXO31, ALG9, EHMT1, CSPP1, TCTN2, ALG13, ZC3H14, DHDDS, PGAP1, FRAS1, EDC3, IFT74, CEP290, TTI2, NUBPL, PUS1, COASY, B9D2, LMAN2L, CLPB, TRIM8, CDT1, LAS1L, CDCA7, BRIP1,
ATRIP, RNASEH2C, FAR1, POMK, PHF6, TMEM107, COG8, SLX4, COL25A1, HES7, MYO18B, POMGNT2, DISP1, PIGY, SELENOI, GFM1, RSPRY1, TMEM67, ATPAF2, NEK9, RFT1, NDUFAF2, GORAB, G6PC3, MGME1,
ADAMTSL1, PIGS, NACC1, TOE1, NUS1, METTL23, NDUFA11, GJB4, TBC1D20, GLYCTK, NADK2, RIPPLY2, MPLKIP, VPS37A, B3GLCT, MESP2, B3GALNT2, SIK1, CKAP2L, KCTD7, ESCO2, NAGS, RNF168, ARX, ASXL1,
ARID2, UBR1, LDHD, ACSF3, IBA57, FLCN, STT3B, TAPT1, SAMD9L, JMJD1C, PHACTR1, STAC3, PTF1A, NALCN, SLC13A5, UNC80, SUMF1, NSMCE2, ASPNAT, CYP26C1, FREM2, CTU2, HCN1, NDUFS7, LIPT2,
MYMK, GTF2H5, ALG11, CRPPA, OCLN

Score below 0.1, mostly text-mined (186):
ARFGEF2, AKT3, ASNS, SLC1A4, EPRS1, FLNA, VRK1, NLRP2, ATM, FOXL2, CDH1, HTC2, PAFAH1B1, CHMP1A, CCL2, TNF, VARS1, EOMES, SNX3, RBM8A, ERVK-6, WDR81, ERVK-32, AMPD2, APC,
ARG1, ATP1A3, BCS1L, BLVRB, BMP6, VPS51, CAT, CHEK1, CSF3, DDT, DMD, EDNRB, EMX2, FOLH1, MTOR, GDNF, GOLGA2, GOLGA4, MLNR, MNX1, HMGN2, HPGD, HES1, ICAM1, IFI16,
IGFALS, IGHG3, IL4, IL6, CXCL8, IL10, CXCL10, ITGA2B, KARS1, MCM2, MRE11, MSI1, PBX1, PCDH8, CDK16, PDPK1, PGD, PIGH, PIK3CB, PIK3R1, PLK1, MAPK8, PSMD12, PTEN, PTPN11,
RARA, RBP1, UPF1, RXRG, SCN7A, CXCL6, TRAPPC2, SFRP1, ITSN1, SLC1A3, SMN1, SMN2, SNRPE, SPTAN1, SRF, STAT3, AURKA, TAF2, CNTN2, TGFBR2, TLE1, NR2E1, TWIST1, VEGFA, WNT7A,
XRCC1, ZIC1, COLQ, FZD4, GEMIN2, ARHGEF7, CH25H, SCAF11, NHERF2, NRXN1, MED17, MAD2L1BP, CELSR1, RGS6, CEP170, TLK1, IVNS1ABP, NES, TUBGCP2, AFG3L2, CLP1, IMMT, WDR47, MAST1, MYO16,
KIF1B, CDK19, ADGRL2, POFUT1, SCRIB, NUFIP1, TPK1, LAT, EFEMP2, EXOSC3, NOSIP, SEPSECS, RMDN1, FZR1, PIAS4, CDK12, APTX, FEZF2, KIF26B, RMDN3, TRPV6, SMPD3, TASP1, SMPD4, SYBU,
TDP1, RARS2, PARP11, MRTFB, AARS2, DHX37, CHD8, FHIP2A, LSM2, DCLRE1C, UPF3B, PCDH15, CPLANE1, TTC21B, RMI1, TARS2, SLC19A3, GPR63, NDEL1, KATNAL1, IL33, COG7, FOXP2, TUBGCP5, COX20,
TSEN15, CNTROB, ZNF513, RMDN2, HEPACAM2, KCTD13, SLC9C2, NOTCH2NLA, MIR1304, NOTCH2NLC, NOTCH2NLB

Disease: Microcephaly
UMLS: C0025958
